# S-adenosyl-L-methionine transmembrane transporter activity

Organism: Aspergillus nidulans FGSC A4
Source: Gene Ontology annotations
Aspect: molecular function
Evidence codes: IBA biological aspect of ancestor; IEA electronic annotation

Enables the transfer of S-adenosylmethionine from one side of a membrane to the other. S-adenosylmethionine is S-(5'-adenosyl)-L-methionine, an important intermediate in one-carbon metabolism.

Genes annotated directly (2):
- ANIA_10018 (putative mitochondrial carrier protein (Pet8)): enables, IBA; IEA
- ANIA_01269 (putative mitochondrial carrier protein): enables, IBA

Identifier: GO:0000095
Synonyms: S-adenosyl methionine permease activity; S-adenosyl methionine transporter activity; S-adenosylmethionine permease activity; S-adenosylmethionine transmembrane transporter activity; SAM transmembrane transporter activity
Parent terms: is a sulfur compound transmembrane transporter activity
